# DBP (D-box binding PAR bZIP transcription factor)

Organism: Homo sapiens
Source: ChEA3 tissue library, pancreas
Content: genes co-expressed with the factor in samples of this tissue

Co-expressed genes (300):
TRAPPC5, A1BG, MZT2A, FAAP20, MPLKIP, NDUFS7, ZNHIT1, SPACA9, NKAP, OXLD1, MAGIX, JOSD2, PSMG4, PTRH1, CCR10, USE1, ATP5F1D, MZT2B, TMEM191C, MRPL41, TMEM134, GUSBP2, ATAD3C, GUSBP3, CHCHD5,
LIN7B, THAP7, BCAS4, GADD45GIP1, SWSAP1, NME3, PTCD1, COX5B, ZDHHC24, HSD11B1L, FMC1, ALKBH7, NDUFAF3, NDUFB7, ANKRD39, MICOS13, TMEM160, CHLSN, ETFB, LTC4S, NUDT22, ACYP2, P2RX5-TAX1BP3, C21orf58, SERF1A,
HAGH, LENG1, DGCR6, PIGP, ANAPC11, BBLN, CMC1, FDX2, DUSP28, PHPT1, RPP21, TRAPPC6A, POLR2J, CISD3, C19orf73, LAMTOR4, REX1BD, DNAJC17, NUPR2, PDLIM2, DLEC1, PIN1, RMND5B, MMP24OS, ABHD14A,
ZNF524, MRPL57, NDUFA11, TIMM13, MAFF, AP4M1, GPX4, MRPL53, LSM8, RSBN1L, LSM7, TGFBR3L, RNASEH2C, UQCR11, RP11-124L9.1, PHKG1, RPAIN, SMIM29, ARL16, SYNE4, GPANK1, HSCB, NDUFA3, UQCC3, CATIP,
RABAC1, COA5, PSMD9, NICOL1, DNLZ, SMDT1, LYRM4, PSMG3, MIEN1, CH17-472G23.2, NUDT14, CCDC12, C2orf68, ARIH2OS, LRRC69, SHOX, ZBED11, INAFM1, GUK1, OCEL1, POLR2F, TCF23, PAM16, COA8, MRPL34,
DNPH1, FRA10AC1, RAB40B, CHCHD10, ENDOV, NDUFAF8, HYPK, CMC2, WDR83, TVP23C, C1orf35, CCDC107, METTL26, RP11-331G2.6, UQCC2, NDUFA2, SELENOH, NDUFB6, ANTKMT, SELENOM, NDUFA7, ATG10, RP11-195F19.5, BLVRB, COX17,
MCRIP2, AAMDC, PCDH11Y, CEACAM22P, CTD-2192J16.22, SPATA33, NUPR1, NDUFS8, MTLN, FSCN3, ZNF556, RSPH9, FLYWCH2, MGMT, ZNHIT3, SNRNP35, ZSWIM7, DDTL, MRPL55, MRNIP, CRX, DNAJC30, ATP6V1C2, MRPL54, PEX39,
AC027612.6, IFT22, DAND5, NT5C, DGCR6L, GNPTG, PRRG3, ATPAF2, BOLA3, ZNF428, PDCD6IPP2, ZNF706, LRTOMT, C19orf25, TMEM223, ARMCX7P, ARL4D, LSMEM2, RP11-217O12.1, AK1, SMIM22, SPDYA, SNX22, C8orf44, RP11-346C16.1,
SIVA1, PGLS, TRAPPC2B, TM2D1, TSTD1, UQCR10, DCXR, TSPAN10, NACA4P, NDUFB2, SLITRK5, CSTB, ZNF576, COX6C, RP11-468E2.4, ZDHHC12, MITD1, ZNF273, RBX1, FXYD2, BORCS8, COQ4, CRYZL1, CTC-260F20.3, IGHVII-30-43,
TMEM80, LRRC74BNL, TMEM266, COPE, NANOG, MCMDC2, ISCA2, SELENOW, MED15P9, MOSPD3, HINT2, NAA38, CUTA, LRMDA, SPRYD4, MRPS25, BCL7C, ARL6IP4, BLOC1S1, MCUB, TXNL4A, RP11-566K19.12, DNAJC4, OCIAD2, C18orf32,
C15orf61, FUZ, PEX16, C8orf82, TTC32, CINP, PIN4, CCDC28B, H2AJ, BEST1, MGC2752, VMAC, DMAC1, TIMM29, GNG7, CLPP, HSPB9, CCDC152, ZNF90, DOCK8-AS1, NDUFS6, SMIM19, TSLIG3C, MVB12A, MTFMT,
SCNM1, NEUROD2, MXD3, FBXL15, VMA22, TCEA2, ETHE1, SEM1, SMIM26, COMMD5, RPSAP48, HSD17B14, RTL8A, DYNLT2B, C1orf122, MDP1, SPCS1, DRC8, HSBP1L1, DDT, TIMM17B, SRA1, LPAR4, FAM174C, ATOX1
